GO term: organelle organization
Species: Candida parapsilosis CDC317
Database: Gene Ontology annotations
Description: A process that is carried out at the cellular level which results in the assembly, arrangement of constituent parts, or disassembly of an organelle within a cell. An organelle is an organized structure of distinctive morphology and function. Includes the nucleus, mitochondria, plastids, vacuoles, vesicles, ribosomes and the cytoskeleton. Excludes the plasma membrane.
Identifier: GO:0006996
Synonyms: organelle organisation; single organism organelle organization
Parent terms: is a cellular component organization
Child terms with annotated genes: nucleus organization (17); mitochondrion organization (15); cytoskeleton organization (48); endoplasmic reticulum organization (6); Golgi organization (2); peroxisome organization (4); vacuole organization (9); vesicle organization (2); lipid droplet organization (3); organelle fusion (6); organelle fission (55); organelle inheritance (1); chromosome organization (56); organelle assembly (21)
Aspect: biological process
Evidence codes: IEA electronic annotation

Genes annotated directly (1):
- CPAR2_108100 (translation initiation factor 3 subunit): acts upstream of or within, IEA

Further genes annotated to more specific terms (167):
ACC1, AFL1, ARC15, ARC18, ARC19, ARC35, ARC40, ARE2, ARP3, ARP8, ASE1, AUT7, BNI1, BNR1, BPH1, BRN1, BUB1, BZZ1, CBK1, CDC14, CDC23, CDC28, CDC5, CHL4, CLB2,
CMD1, COF1, CPAR2_100410, CPAR2_101090, CPAR2_102190, CPAR2_102620, CPAR2_102720, CPAR2_103040, CPAR2_104330, CPAR2_105280, CPAR2_107070, CPAR2_110050, CPAR2_200420, CPAR2_201070, CPAR2_201100, CPAR2_201680, CPAR2_202320, CPAR2_204010, CPAR2_204310, CPAR2_204410, CPAR2_204760, CPAR2_205480, CPAR2_205920, CPAR2_206890, CPAR2_207470,
CPAR2_212580, CPAR2_212950, CPAR2_212980, CPAR2_214020, CPAR2_300410, CPAR2_303160, CPAR2_400520, CPAR2_405070, CPAR2_405130, CPAR2_405720, CPAR2_406290, CPAR2_407590, CPAR2_500790, CPAR2_501090, CPAR2_502520, CPAR2_600670, CPAR2_601990, CPAR2_602790, CPAR2_701740, CPAR2_702230, CPAR2_703140, CPAR2_703940, CPAR2_800380, CPAR2_800580, CPAR2_800920,
CPAR2_800980, CPAR2_801150, CPAR2_801160, CPAR2_803250, CPAR2_804530, CPAR2_805460, CPAR2_805730, CPAR2_805780, CPAR2_807480, DDC1, DLH1, DNM1, END3, FAS2, FEN12, HDA1, HHT2, HHT21, HRR25, HTA2, HTA3, IPL1, IQG1, KAR5, KIN2,
KIN3, LRO1, MCD1, MLC1, MPH1, MPS1, MRE11, MRT4, MSH2, MSH3, MSH6, MSS51, MYO2, MYO5, NIP7, NUF2, OLE1, PDS5, PEX1, PEX3, PEX7, PFY1, PGA63, PMS1, POL2,
PPH21, RAD1, RAD32, RAD50, RAD51, RAD54, RFA1, RHO2, RHO3, RPS28B, RVS161, SAC6, SCP1, SEC14, SEC23, SKP1, SMC1, SMC2, SMC3, SMC4, SMP2, SMT3, SNF2, SPO11, SRV2,
TBF1, TEL1, TEN1, TOP2, TPD3, TPM2, TUB1, TUB2, TUB4, USO1, VPS1, VPS22, VPS4, WAL1, YCS4, YPT31, YPT72
